spermatogenic failure 1
Xenopus tropicalis, Alliance of Genome Resources disease annotations

A spermatogenic failure that is characterized by autosomal recessive inheritance of spermatogenic failure resulting from meiotic defects.

Identifier: DOID:0070188
Synonyms: oligochiasmatic infertility; oligochiasmic infertility; oligosynaptic infertility; SPGF1
Parent terms: is a spermatogenic failure
Evidence codes: IEA electronic annotation

Associated genes (1):
- sycp2 (synaptonemal complex protein 2): implicated via orthology, IEA based on SYCP2 (Hsa)
